# protein splicing

Organism: Aspergillus nidulans FGSC A4
Source: Gene Ontology annotations
Aspect: biological process
Evidence codes: IEA electronic annotation

The post-translational removal of peptide sequences from within a protein sequence.

Genes annotated directly (1):
- prp8 (U4/U6-U5 snRNP complex subunit PRP8): involved in, IEA

Identifier: GO:0030908
Parent terms: is a protein processing
